Disease: Congenital disorder of glycosylation, type 1DD
Species: Homo sapiens
Database: Rat Genome Database disease ontology annotations
Description: A disease characterized by distinct facial features alongside severe neurologic involvement including hypotonia, scoliosis, contractures, profoundly impaired intellectual development, epilepsy, and sensorineural hearing loss. Caused by homozygous or compound heterozygous mutation in the pseudoautosomal genes DHRSX or DHRSY.
Identifier: DOID:9009263
Synonyms: CDG1DD
Parent terms: is a congenital disorder of glycosylation type I
Evidence codes: IAGP association of genotype and phenotype

Genes annotated directly (1):
- DHRSX (dehydrogenase/reductase X-linked): IAGP from ClinVar; IAGP from OMIM
